GO term: epinephrine biosynthetic process
Species: Macaca mulatta
Database: Gene Ontology annotations
Description: The chemical reactions and pathways resulting in the formation of epinephrine, a hormone produced by the medulla of the adrenal glands that increases heart activity, improves the power and prolongs the action of muscles, and increases the rate and depth of breathing. It is synthesized by the methylation of norepinephrine.
Identifier: GO:0042418
Synonyms: adrenaline biosynthesis; adrenaline biosynthetic process; epinephrine anabolism; epinephrine biosynthesis; epinephrine formation; epinephrine synthesis
Parent terms: is a epinephrine metabolic process; is a catecholamine biosynthetic process
Aspect: biological process
Evidence codes: IBA biological aspect of ancestor; IEA electronic annotation

Genes annotated directly (2):
- PNMT (phenylethanolamine N-methyltransferase): involved in, IEA
- TH (tyrosine hydroxylase): involved in, IBA; IEA
